# Human TMEV-like cardiovirus capsid protein VP2

Organism: Homo sapiens
Source: Enrichr library Virus-Host PPI P-HIPSTer 2020
Set type: human proteins that interact, or are predicted to interact, with a virus or viral protein
Resource: http://phipster.org/

Genes (17):
APP, ATM, FN1, GRB2, NPM1, SFN, SRC, STAT1, STAT3, TRIM28, VCAM1, YWHAB, YWHAE, YWHAG, YWHAH, YWHAQ, YWHAZ
